Organism: Homo sapiens
Source: Harmonizome dataset HMDB Metabolites of Enzymes
Set type: metabolite
Association: protein-metabolite associations by manual literature curation
Measurement: association by literature curation

Genes (34):
APOA1, APOA4, APOA5, APOB, APOC3, APOE, CD36, CEL, CES1, CETP, CPT1A, CPT1B, CPT2, DGAT1, DGAT2, LIPA, LIPC, LIPE, LIPF, LIPG, LPL, MGLL, MOGAT1, MOGAT2, MOGAT3,
MTTP, P4HB, PLB1, PNLIP, PNLIPRP1, PNLIPRP2, PNPLA3, PNPLA4, SLC27A1

Set: TG(14:1(9Z)/18:1(11Z)/20:3n6)
Link: http://www.hmdb.ca/metabolites/HMDB47942
